Organism: Homo sapiens
Source: Gene Ontology annotations
Aspect: biological process
Further genes annotated only to more specific terms: 1147
Evidence codes: IEA electronic annotation

Genes annotated directly: involved in, IEA (21):
ARG1 BCL2L1 BCL3 C3 C4A C4B C4BPA C5 FADD IFIT1 IFIT1B KLRK1 MEFV PTX3 PYDC1 TBK1 TICAM2 TLR7 TLR8 TLR9 USP18

GO term: response to other organism
Any process that results in a change in state or activity of a cell or an organism (in terms of movement, secretion, enzyme production, gene expression, etc.) as a result of a stimulus from another living organism.
Identifier: GO:0051707
Parent terms: is a response to external biotic stimulus; is a biological process involved in interspecies interaction between organisms
Child terms with annotated genes: response to protozoan (18); defense response to nematode (1); response to symbiont (6); response to virus (347); response to bacterium (577); response to fungus (56); response to nematode (2); defense response to other organism (698); detection of other organism (19)
